Umbilical Cord
Homo sapiens, miEAA, miRWalk Organs mature

microRNAs (10):
hsa-miR-135b-5p, hsa-miR-148a-3p, hsa-miR-184, hsa-miR-92a-3p, hsa-miR-520h, hsa-miR-19b-3p, hsa-miR-129-5p, hsa-miR-34a-5p, hsa-miR-214-3p, hsa-miR-20a-5p
